GO term: embryonic eye morphogenesis
Species: Bos taurus
Database: Gene Ontology annotations
Description: The process occurring in the embryo by which the anatomical structures of the post-embryonic eye are generated and organized.
Identifier: GO:0048048
Parent terms: is a embryonic organ morphogenesis; is a eye morphogenesis
Child terms with annotated genes: embryonic camera-type eye morphogenesis (11)
Aspect: biological process
Evidence codes: IBA biological aspect of ancestor; IEA electronic annotation; ISS sequence or structural similarity

Genes annotated directly (5):
- EFEMP1 (EGF containing fibulin extracellular matrix protein 1): involved in, IEA
- FBN2 (fibrillin 2): involved in, IEA
- FOXL2 (forkhead box L2): involved in, ISS
- MFAP2 (microfibril associated protein 2): involved in, IBA
- MFAP5 (microfibril associated protein 5): involved in, IBA

Further genes annotated to more specific terms (11):
TFAP2A HIPK2 TH PHACTR4 TBX2 STRA6 PROX1 FZD5 SIX3 TWIST1 FOXF2
